protein localization to nuclear envelope
Canis lupus familiaris, Gene Ontology annotations

A process in which a protein is transported to, or maintained at, a location within a nuclear envelope.

Identifier: GO:0090435
Synonyms: protein localization in nuclear envelope
Parent terms: is a protein localization to nucleus
Child terms with annotated genes: protein localization to nuclear inner membrane (3)
Aspect: biological process
Evidence codes: IBA biological aspect of ancestor; IEA electronic annotation

Genes annotated directly (3):
- LMNA (lamin A/C): involved in, IBA; IEA
- LMNB1 (lamin B1): involved in, IBA; IEA
- LMNB2 (lamin B2): involved in, IBA; IEA

Further genes annotated to more specific terms (3):
NUP54, NUP155, TMEM147
